EcR (Ecdysone receptor)
Drosophila melanogaster, ChIP-Atlas target genes

Method: ChIP-seq peaks within 1 kb of the transcription start site, averaged over public experiments; at most 1,000 genes are listed

Genes ranked by mean peak score (203):
ORY, CG13707, CG17698, JYalpha, pyd, CG34462, tou, CG32301, CG12581, Ste12DOR, su(Hw), Polr2I, CG13813, Shrm, Eip75B, brat, Mur2B, CG13445, RhoGEF3, emc, Gyg, CG44245, CG13248, TM4SF, Sqor,
Cpr47Ee, prom, toc, Fuca, CG11714, Arms, Ste:CG33247, Ste:CG33237, CG17544, Ste:CG33243, Ste:CG33239, Ste:CG33238, CG33453, SK, CG8539, CG4459, His4:CG33909, His4:CG33905, His4:CG33903, His4:CG33901, His4:CG33889, His4:CG33887, His4:CG33885, His4:CG33883, His4:CG31611,
His3:CG33866, His3:CG33863, His3:CG33860, His3:CG33857, His3:CG33854, His3:CG33851, His3:CG33848, His3:CG33845, His3:CG33842, His3:CG33839, His3:CG33836, His3:CG33833, His3:CG33815, His3:CG33812, His3:CG33809, His3:CG33806, His3:CG33803, His3:CG31613, SteXh:CG42398, CG12446, spir, Obp18a, Osi19, Hml, speck,
CG7049, grsm, Spc25, SP, CG14609, CG32812, CG43711, Ste:CG33246, Ste:CG33236, His3:CG33830, His3:CG33827, His3:CG33824, His3:CG33821, His3:CG33818, His1:CG33813, His1:CG31617, Alh, Muc26B, CG43110, CG7900, bol, His1:CG33864, His1:CG33849, His1:CG33846, His1:CG33843,
His1:CG33840, His1:CG33837, His1:CG33801, Np, Fatp3, CG14621, CG11883, PCNA2, Hakai, CG6933, CG17145, AGO2, shps, CG32816, Ste:CG33245, Ste:CG33244, Piezo, Acbp1, CG17816, ArgRS-m, His2B:CG33910, His2B:CG33902, His2B:CG17949, CG43736, CG13454,
bam, CG42354, CG42353, CG11044, COX7AL2, ppk8, Osi2, CG8661, Tnpo, Sf3b6, CG32440, path, NAT1, pHCl-1, CG15024, Itgbn, vri, Ptpmeg2, sals, CanB, Eig71Ee, CG43389, Nplp3, CG13041, RpS19b,
CG5854, CG32249, CG4020, klhl10, His2B:CG33904, His2B:CG33898, His2B:CG33896, His2B:CG33894, His2B:CG33892, His2B:CG33890, His2B:CG33868, His2B:CG33876, His2B:CG33874, His2B:CG33872, His2A:CG33859, His2A:CG33856, His2A:CG33853, His2B:CG33908, His2B:CG33906, His2B:CG33900, His2B:CG33888, His2B:CG33886, His2B:CG33884, His2B:CG33880, His2B:CG33878,
His2B:CG33870, dsx, Sgs1, HmgZ, CG31223, CG17746, Adss, Muc96D, Cpr35B, psq, CG7465, Muc30E, CG10011, CG42336, ergic53, RanBPM, Gip, Dhpr, His4:CG33881, His4:CG33879, His4:CG33877, His4:CG33869, hh, lig, CG3544,
CG17977, grn, CG6833
